Organism: Homo sapiens
Source: miEAA, miRPathDB GO Biological process mature

microRNAs (18):
- hsa-miR-126-3p
- hsa-miR-135a-5p
- hsa-miR-140-5p
- hsa-miR-148a-3p
- hsa-miR-152-3p
- hsa-miR-15a-5p
- hsa-miR-15b-5p
- hsa-miR-195-5p
- hsa-miR-199a-3p
- hsa-miR-199a-5p
- hsa-miR-203a-3p
- hsa-miR-21-5p
- hsa-miR-221-3p
- hsa-miR-29b-3p
- hsa-miR-34a-5p
- hsa-miR-424-5p
- hsa-miR-497-5p
- hsa-miR-503-5p

microRNA set: regulation of phospholipid metabolic process
